# early-onset vitamin B6-dependent epilepsy 4

Organism: Mus musculus
Source: Alliance of Genome Resources disease annotations
Evidence codes: IEA electronic annotation

A pyridoxine-dependent epilepsy that has material basis in homozygous or compound heterozygous mutation in the ALDH7A1 gene on chromosome 5q23.2.

Associated genes (1):
- Aldh7a1 (aldehyde dehydrogenase family 7, member A1): implicated via orthology, IEA based on ALDH7A1 (Hsa)

Identifier: DOID:0070519
Synonyms: AASA dehydrogenase deficiency; antiquitin deficiency; EPEO4; EPILEPSY, EARLY-ONSET, 4, VITAMIN B6-DEPENDENT; PDE-ALDH7A1
Parent terms: is a pyridoxine-dependent epilepsy
